microRNA set: MMP16
Species: Homo sapiens
Database: miEAA, miRTarBase mature

microRNAs (28):
hsa-let-7c-3p, hsa-miR-1277-5p, hsa-miR-145-3p, hsa-miR-146b-5p, hsa-miR-154-3p, hsa-miR-155-5p, hsa-miR-190a-3p, hsa-miR-218-5p, hsa-miR-29b-1-5p, hsa-miR-31-5p, hsa-miR-3171, hsa-miR-325, hsa-miR-328-3p, hsa-miR-3924, hsa-miR-4318, hsa-miR-4502, hsa-miR-4693-5p, hsa-miR-4712-3p, hsa-miR-487a-3p, hsa-miR-5011-5p, hsa-miR-548at-5p, hsa-miR-628-3p, hsa-miR-6796-3p, hsa-miR-7158-5p, hsa-miR-767-3p,
hsa-miR-892a, hsa-miR-99a-3p, hsa-miR-99b-3p
